Posterior hypospadias ORPHA:95706
Homo sapiens, Enrichr library Orphanet Augmented 2021

Set type: genes associated with a disease
Resource: http://www.orphadata.org/

Genes (102):
FRMD6 IGFBP5 COL5A2 FERMT2 FBXL7 SRPX SH3BP4 GFPT2 EGFR FKBP9 PRICKLE2 AR COL6A1 FAT4 SLC16A2 PMP22 RTL8B PPP1R3C FIGN NRP1 NTN4 PCDHB7 CHST3 TGFB2 MPDZ
DOCK1 AMOTL2 GLRB EFEMP1 DSEL RAPH1 HSPB8 EML1 PALLD TEAD1 RND3 PARVA SASH1 TNS2 GPC6 PSD3 ENAH LARP6 CCN1 MAMLD1 SYDE1 PCDHB4 PLPP3 WWTR1 VEGFC
GPC1 TMEM47 FN1 PTPN21 HTRA1 RASSF8 SCARA3 SNAI2 GNG12 ATP9A PXDN TIMP3 GLI3 BMERB1 RBM24 FSTL1 DCLK2 GFRA1 PCDHB5 PCDHGA2 CPE CD276 NR2F2 BACE1 DDAH1
LIMCH1 TJP1 LIFR NUAK1 BOC PRKD1 ARNT2 HSPA12A CACNA2D1 DIP2C MAP1B ANTXR1 YAP1 ADAMTSL1 PARD3B COL4A2 CAP2 APBB2 CALD1 LAMB2 SYNM COL12A1 KCNIP3 RBFOX2 NFIB
PCDHB10 PHLDB1
